BIOCARTA_CTBP1_PATHWAY
Mus musculus, MSigDB 2026.2.Mm, BioCarta pathways

SUMOylation as a mechanism to modulate CtBP-dependent gene responses

Members (8):
Cdh1, Ctbp1, Nos1, Sae1, Sumo1, Uba2, Ube2i, Zeb1
